# Stomach - Gastric enteroendocrine cells (cell type enriched in tissue)

Organism: Homo sapiens
Source: Human Protein Atlas

Genes (121):
- RIMBP2 (RIMS binding protein 2)
- CLDN3 (claudin 3)
- KCNH6 (potassium voltage-gated channel subfamily H member 6)
- TSPEAR (thrombospondin type laminin G domain and EAR repeats)
- LY6H (lymphocyte antigen 6 family member H)
- NOL4 (nucleolar protein 4)
- NPM2 (nucleophosmin/nucleoplasmin 2)
- PGBD5 (piggyBac transposable element derived 5)
- BAIAP3 (BAI1 associated protein 3)
- GHRL (ghrelin and obestatin prepropeptide)
- CPLX2 (complexin 2)
- SCGN (secretagogin, EF-hand calcium binding protein)
- CELF3 (CUGBP Elav-like family member 3)
- ZFR2 (zinc finger RNA binding protein 2)
- RUNDC3A (RUN domain containing 3A)
- GPR119 (G protein-coupled receptor 119)
- TM4SF4 (transmembrane 4 L six family member 4)
- CFC1 (cryptic, EGF-CFC family member 1)
- CRYBA2 (crystallin beta A2)
- SLC29A4 (solute carrier family 29 member 4)
- ST18 (ST18 C2H2C-type zinc finger transcription factor)
- DPEP1 (dipeptidase 1)
- GNG4 (G protein subunit gamma 4)
- PAX6 (paired box 6)
- SMIM32 (small integral membrane protein 32)
- STXBP5L (syntaxin binding protein 5L)
- PTPRN (protein tyrosine phosphatase receptor type N)
- PTF1A (pancreas associated transcription factor 1a)
- GABRA1 (gamma-aminobutyric acid type A receptor subunit alpha1)
- AP3B2 (adaptor related protein complex 3 subunit beta 2)
- CCDC92B (coiled-coil domain containing 92B)
- CHGA (chromogranin A)
- ST8SIA3 (ST8 alpha-N-acetyl-neuraminide alpha-2,8-sialyltransferase 3)
- NEURL1 (neuralized E3 ubiquitin protein ligase 1)
- BSN (bassoon presynaptic cytomatrix protein)
- XKR7 (XK related 7)
- GDAP1L1 (ganglioside induced differentiation associated protein 1 like 1)
- RFX6 (regulatory factor X6)
- FEV (FEV transcription factor, ETS family member)
- NALCN (sodium leak channel, non-selective)
- TMEM145 (transmembrane protein 145)
- SERPINA10 (serpin family A member 10)
- LHFPL4 (LHFPL tetraspan subfamily member 4)
- SCG3 (secretogranin III)
- MBOAT4 (membrane bound ghrelin O-acyltransferase MBOAT4)
- SST (somatostatin)
- CAMK2N2 (calcium/calmodulin dependent protein kinase II inhibitor 2)
- NEUROD1 (neuronal differentiation 1)
- FBXL16 (F-box and leucine rich repeat protein 16)
- KIF1A (kinesin family member 1A)
- RIMS2 (regulating synaptic membrane exocytosis 2)
- MEGF11 (multiple EGF like domains 11)
- MARCHF4 (membrane associated ring-CH-type finger 4)
- KIRREL2 (kirre like nephrin family adhesion molecule 2)
- GABRG2 (gamma-aminobutyric acid type A receptor subunit gamma2)
- KCNT1 (potassium sodium-activated channel subfamily T member 1)
- COL22A1 (collagen type XXII alpha 1 chain)
- PHF21B (PHD finger protein 21B)
- SCG5 (secretogranin V)
- SEZ6 (seizure related 6 homolog)
- SLC35D3 (solute carrier family 35 member D3)
- CELSR3 (cadherin EGF LAG seven-pass G-type receptor 3)
- KCNJ6 (potassium inwardly rectifying channel subfamily J member 6)
- IGDCC3 (immunoglobulin superfamily DCC subclass member 3)
- SRRM4 (serine/arginine repetitive matrix 4)
- CACNA1A (calcium voltage-gated channel subunit alpha1 A)
- MAPK8IP2 (mitogen-activated protein kinase 8 interacting protein 2)
- AMER3 (APC membrane recruitment protein 3)
- KSR2 (kinase suppressor of ras 2)
- ECE2 (endothelin converting enzyme 2)
- CHGB (chromogranin B)
- INSM1 (INSM transcriptional repressor 1)
- NPHS1 (NPHS1 adhesion molecule, nephrin)
- UNC80 (unc-80 subunit of NALCN channel complex)
- CACNG4 (calcium voltage-gated channel auxiliary subunit gamma 4)
- CACNA1B (calcium voltage-gated channel subunit alpha1 B)
- MS4A8 (membrane spanning 4-domains A8)
- VSTM2L (V-set and transmembrane domain containing 2 like)
- UNC79 (unc-79 subunit of NALCN channel complex)
- ONECUT2 (one cut homeobox 2)
- DNAI1 (dynein axonemal intermediate chain 1)
- PRR36 (proline rich 36)
- SYT14 (synaptotagmin 14)
- SVOP (SV2 related protein)
- CASR (calcium sensing receptor)
- PCSK1N (proprotein convertase subtilisin/kexin type 1 inhibitor)
- SLC38A3 (solute carrier family 38 member 3)
- DIRAS2 (DIRAS family GTPase 2)
- SLC35F3 (solute carrier family 35 member F3)
- MYT1 (myelin transcription factor 1)
- RBPJL (recombination signal binding protein for immunoglobulin kappa J region like)
- CLDN10 (claudin 10)
- ACTL6B (actin like 6B)
- ARX (aristaless related homeobox)
- NECAB2 (N-terminal EF-hand calcium binding protein 2)
- VWA5B2 (von Willebrand factor A domain containing 5B2)
- INA (internexin neuronal intermediate filament protein alpha)
- A1CF (APOBEC1 complementation factor)
- SYT7 (synaptotagmin 7)
- GFRA3 (GDNF family receptor alpha 3)
- LHX5 (LIM homeobox 5)
- RTBDN (retbindin)
- HEPACAM2 (HEPACAM family member 2)
- TMEM63C (transmembrane protein 63C)
- CAMK2B (calcium/calmodulin dependent protein kinase II beta)
- CHRNB2 (cholinergic receptor nicotinic beta 2 subunit)
- RAB3C (RAB3C, member RAS oncogene family)
- BRINP1 (BMP/retinoic acid inducible neural specific 1)
- SYT4 (synaptotagmin 4)
- KCNB2 (potassium voltage-gated channel subfamily B member 2)
- GOLGA7B (golgin A7 family member B)
- NSG2 (neuronal vesicle trafficking associated 2)
- PDZK1 (PDZ domain containing 1)
- CDK5R2 (cyclin dependent kinase 5 regulatory subunit 2)
- NKX2-2 (NK2 homeobox 2)
- PRR18 (proline rich 18)
- UNC13A (unc-13 homolog A)
- PERCC1 (proline and glutamate rich with coiled coil 1)
- TPH1 (tryptophan hydroxylase 1)
- PROX1 (prospero homeobox 1)
- SV2C (synaptic vesicle glycoprotein 2C)
